FCGR1A (Homo sapiens): relations recorded in MSigDB transcription factor motif sets

FCGR1A has its expression controlled by GATA4; SPI1.